GO term: mitotic spindle midzone assembly
Species: Homo sapiens
Database: Gene Ontology annotations
Description: The cell cycle process in which the aggregation, arrangement and bonding together of a set of components forms the spindle midzone.
Identifier: GO:0051256
Synonyms: mitotic spindle midzone biogenesis; mitotic spindle midzone biosynthesis; mitotic spindle midzone formation; spindle midzone assembly involved in mitosis; spindle midzone biogenesis involved in mitosis; spindle midzone formation involved in mitosis
Parent terms: is a spindle midzone assembly; is a mitotic cell cycle process; part of mitotic spindle elongation; part of mitotic spindle assembly
Aspect: biological process
Evidence codes: IBA biological aspect of ancestor; IDA direct assay; IEA electronic annotation; IMP mutant phenotype; NAS non-traceable author statement; TAS traceable author statement

Genes annotated directly (11):
- AURKB (aurora kinase B): involved in, IMP PMID:16103226; NAS PMID:17956729; TAS PMID:19774610
- AURKC (aurora kinase C): involved in, TAS PMID:19774610
- BIRC5 (baculoviral IAP repeat containing 5): involved in, NAS PMID:17956729
- CDCA8 (cell division cycle associated 8): involved in, NAS PMID:17956729
- INCENP (inner centromere protein): involved in, NAS PMID:17956729
- KIF23 (kinesin family member 23): involved in, IMP PMID:16103226; IBA
- KIF4A (kinesin family member 4A): involved in, IMP PMID:15843429; IEA
- KIF4B (kinesin family member 4B): involved in, IMP PMID:15843429; IEA
- MAP10 (microtubule associated protein 10): involved in, IMP PMID:23264731; IBA
- PRC1 (protein regulator of cytokinesis 1): involved in, IBA
- RACGAP1 (Rac GTPase activating protein 1): involved in, IDA PMID:16103226; IBA

Complexes and other annotated entities (1):
- Chromosomal passenger complex, AURKB variant: involved in, NAS PMID:17956729
